Monoatomic Cation Transmembrane Transport (GO:0098655)
Homo sapiens, Enrichr library GO Biological Process 2026

Set type: genes annotated to a Gene Ontology biological process
Resource: http://www.geneontology.org/

Genes (334):
GRIN2B, TRPA1, KCNK18, ABCB7, HCN1, KCNB2, TRPV1, ATP6AP2, KCNMA1, ATP2A2, KCNJ11, SLC40A1, KCNQ2, ATP5F1B, SLC41A1, ASIC5, KCNK1, KCNC1, SLC41A2, ATP1A1, SCN2A, ATP1B3, SLC6A15, SLC24A5, KCNN2,
P2RX7, KCNB1, SLC9A2, UCP1, KCNH1, FXYD7, P2RX3, FXYD6, RYR3, SLC12A5, ATP6V1H, LRRC55, SLC4A11, SCN7A, TPCN2, ATP6V0A2, ASPH, KCNA3, HCN4, KCNK3, ABCC9, SLC6A14, ATP6AP1, ATP6V1F, PKD2,
ASIC3, SLC39A8, SLC6A18, SLC39A6, TRPV3, HCN3, KCNV1, SLC36A3, ASIC1, KCNK13, SLC6A1, SLC30A1, PKD1L3, SLC24A2, GRIN2D, KCNN3, CACNB2, FXYD4, ATP6V1E1, MCOLN1, CNGA3, CACNA1A, GRIN2C, P2RX5, TRPV2,
SLC9C2, SLC6A3, ATP6V1A, NALCN, SLC6A5, ATP6V0A1, SLC11A1, P2RX2, NALF1, ROMO1, KCND2, ATP6V0A4, FXYD2, TMCO1, SCN11A, P2RX6, SCN3A, SLC8B1, PKD2L1, KCNG4, CACNB1, SLC39A7, SLC12A3, SLC30A10, SLC12A1,
KCNK16, KCNJ3, TRPM8, KCNK2, ORAI1, SLC6A11, SCN4B, SLC30A3, TRPC3, ATP6V1D, SLC9A9, SLC9A3, SLC12A7, SLC6A12, KCNK12, GRIN2A, FXYD1, SLC39A14, KCNS2, SLC7A1, ASIC2, SLC39A5, KCNA2, SLC39A1, ATP1B1,
KCNT2, KCNN1, KCNK17, SLC4A8, KCNF1, CCDC51, ATP1A2, ATP6V0E1, KCNQ3, NOX5, KCNA4, ATP2A3, KCNC2, TRPM3, UCP2, OTOP3, KCNC3, SLC24A1, SLC8A3, SLC30A8, TMEM38B, SCNN1D, SLC30A2, CACNA1S, SLC46A1,
LRRC52, KCNN4, SLC6A6, OTOP2, CACNA2D1, TCIRG1, CNGB3, SLC8A1, CNGA4, MAGT1, KCNH3, HCN2, TRPM6, TRPV5, CACNA1D, KCNA10, ABCB8, SLC39A9, KCNH5, KCNK5, KCNK7, SLC6A2, SLC9A6, SLC6A7, TRPC7,
SLC7A11, P2RX1, ABCC8, TRPV4, ATP5PO, CNGB1, LRRC26, ATP2C2, SLC9A8, CACNA1C, SCN9A, SLC9A5, SLC30A5, SLC29A4, TUSC3, KCNAB1, KCNH7, SLC9A4, TRPM1, SLC24A4, P2RX4, SLC6A16, NNT, KCNQ5, KCNA5,
ATP6V0B, KCNA6, KCNE2, SLC9C1, ATP6V0D1, CACNB3, KCNJ8, UCP3, KCNJ5, GAS6, ATP6V1C1, GRIN3A, SCN10A, KCNQ4, KCNU1, DMAC2L, KCNK4, ATP2A1, KCNC4, TRPM4, HVCN1, TRPV6, LRRC38, SLC12A9, ATP1A4,
SLC4A4, UNC80, KCNS3, CACNB4, TRPM2, ATP6V1B2, KCNH2, SLC36A2, HPN, GRIN1, SLC9A1, GRIN3B, KCNG3, SLC12A6, SLC1A3, SLC6A4, SCN3B, ATP4A, ATP2C1, KCNH8, SLC12A4, KCNQ1, TRPC6, KCNJ10, KCNG2,
KCNH4, CACNA2D2, FXYD3, KCNH6, KCNA1, RNASEK, SLC11A2, SLC6A20, CNGA1, SLC8A2, SCNN1A, ATP1A3, SLC39A10, ITGAV, SLC24A3, TRPC4AP, TRPM7, KCNK10, ATP6V0E2, ATP6V1B1, CACNA2D3, ATP2B4, MT-ATP6, TRPC4, KCNE1,
SLC6A9, KCNV2, KCNJ2, MCOLN3, OTOP1, ANO6, KCNG1, SCN1A, SLC12A8, SCNN1B, ASIC4, SLC39A13, TRPC5, CACNG1, CACNA2D4, SCARA5, SCNN1G, KCNT1, SLC39A2, KCND3, PKD1, ATP12A, TRPM5, UNC79, KCNK6,
SCN4A, SLC30A4, TMEM165, SLC6A8, SLC36A1, CNGA2, SCN8A, SLC4A9, MCOLN2, KCND1, SLC6A19, ATP5MF, TMEM175, SLC12A2, RYR1, SLC6A13, SCN1B, KCNS1, ATP6V0C, ATP5MC1, ATP6V1E2, TRPC1, SCN5A, KCNA7, FXYD5,
CACNA1G, SLC9A7, SLC6A17, SLC31A1, SLC39A4, KCNJ16, TMEM38A, SLC39A3, KCNK15
